smad6
Homo sapiens, Harmonizome dataset GeneRIF Biological Term Annotations

SMAD family member 6. The protein encoded by this gene belongs to the SMAD family of proteins, which are related to Drosophila 'mothers against decapentaplegic' (Mad) and C. elegans Sma. SMAD proteins are signal transducers and transcriptional modulators that mediate multiple signaling pathways. This protein functions in the negative regulation of BMP and TGF-beta/activin-signalling. Multiple transcript variants have been found for this gene.[provided by RefSeq, Sep 2014] (NCBI Entrez Gene Database, 4091)

Set type: biological term
Association: gene-biological term associations from literature-supported statements describing functions of genes
Measurement: association by literature curation

Genes (22):
- BMP4 (bone morphogenetic protein 4)
- BMP7 (bone morphogenetic protein 7)
- CTBP1 (C-terminal binding protein 1)
- DLX3 (distal-less homeobox 3)
- HDAC3 (histone deacetylase 3)
- IL1B (interleukin 1 beta)
- OAZ1 (ornithine decarboxylase antizyme 1)
- PELI1 (pellino E3 ubiquitin protein ligase 1)
- PROC (protein C, inactivator of coagulation factors Va and VIIIa)
- RUNX1 (RUNX family transcription factor 1)
- RUNX2 (RUNX family transcription factor 2)
- SMAD1 (SMAD family member 1)
- SMAD2 (SMAD family member 2)
- SMAD5 (SMAD family member 5)
- SMAD6 (SMAD family member 6)
- SMAD7 (SMAD family member 7)
- SMURF1 (SMAD specific E3 ubiquitin protein ligase 1)
- TGFB1 (transforming growth factor beta 1)
- TGFBR1 (transforming growth factor beta receptor 1)
- THBD (thrombomodulin)
- TNF (tumor necrosis factor)
- UBE2O (ubiquitin conjugating enzyme E2 O)
